# peroxiredoxin activity

Organism: Candida tropicalis MYA-3404
Source: Gene Ontology annotations
Aspect: molecular function
Evidence codes: IEA electronic annotation

Catalysis of the reaction: [protein]-dithol + ROOH = [protein]-disulfide + H2O + ROH.

Genes annotated directly (3):
- CTRG_03459 (uncharacterized protein): enables, IEA
- PRX1 (thioredoxin peroxidase): enables, IEA
- CTRG_02226 (peroxiredoxin): enables, IEA

Identifier: GO:0051920
Synonyms: PRDX activity; Prx activity
Parent terms: is a peroxidase activity
Child terms with annotated genes: thioredoxin-dependent peroxiredoxin activity (2)
